Organism: Homo sapiens
Source: Harmonizome dataset DISEASES Text-mining Gene-Disease Association Evidence Scores
Set type: disease
Association: gene-disease associations from automated text-mining of biomedical literature
Measurement: association by text-mining

Genes (29):
- DICER1 (dicer 1, ribonuclease III)
- CALB2 (calbindin 2)
- AFP (alpha fetoprotein)
- NR5A1 (nuclear receptor subfamily 5 group A member 1)
- HSD3B1 (hydroxy-delta-5-steroid dehydrogenase, 3 beta- and steroid delta-isomerase 1)
- HSD17B6 (hydroxysteroid 17-beta dehydrogenase 6)
- MLANA (melan-A)
- INHA (inhibin subunit alpha)
- FOXL2 (forkhead box L2)
- INSL3 (insulin like 3)
- UBA52 (ubiquitin A-52 residue ribosomal protein fusion product 1)
- POU5F1 (POU class 5 homeobox 1)
- KRT7 (keratin 7)
- PGR (progesterone receptor)
- HSD17B1P1 (hydroxysteroid 17-beta dehydrogenase 1 pseudogene 1)
- POMC (proopiomelanocortin)
- WT1 (WT1 transcription factor)
- FSHR (follicle stimulating hormone receptor)
- PAX8 (paired box 8)
- CALD1 (caldesmon 1)
- SHBG (sex hormone binding globulin)
- KITLG (KIT ligand)
- SYP (synaptophysin)
- CDX2 (caudal type homeobox 2)
- NCAM1 (neural cell adhesion molecule 1)
- NKX2-1 (NK2 homeobox 1)
- SRY (sex determining region Y)
- SULT2A1 (sulfotransferase family 2A member 1)
- KRT5 (keratin 5)

Set: sertoli-leydig cell tumor
